# Widened metacarpal shaft

Organism: Homo sapiens
Source: Human Phenotype Ontology gene annotations

Genes with this phenotype in their diseases (1):
- MMP2 (matrix metallopeptidase 2): multicentric osteolysis, nodulosis, and arthropathy (OMIM:259600, 1/1)

Identifier: HP:0006012
Synonyms: Broad shaft of long bone of hand
Parent terms: is a Abnormal metacarpal morphology
